Organism: Mus musculus
Source: Gene Ontology annotations
Aspect: biological process
Evidence codes: IDA direct assay; ISO sequence orthology

Genes annotated directly (1):
- Cdc20b (cell division cycle 20B): involved in, IDA PMID:30405130; ISO

Further genes annotated to more specific terms (5):
Ccdc78, Cep152, Cep63, Deup1, Plk4

GO term: de novo centriole assembly
Centriole assembly in which a centriole arises de novo, rather than by replication from an existing centriole. This process may occur via different mechanisms. Examples include the deuterosome pathway in multicilated epithelial animal cells and formation of centrioles during parthenogenesis in some insects.
Identifier: GO:0097742
Parent terms: is a centriole assembly
Child terms with annotated genes: de novo centriole assembly involved in multi-ciliated epithelial cell differentiation (5)
